Pancreatitis, Acute Necrotizing
Homo sapiens, DisGeNET, all sources

UMLS: C0267941
Class: Disease or Syndrome

Score 0.3 or more (1):
PTHLH

Score 0.1 to 0.3 (32):
IL6, TLR4, CASP3, IL1B, SERPINE1, CCL2, TLR2, ADCYAP1, BIRC5, ARG1, SERPING1, CD59, CTSB, CXCL1, CXCL2, ICAM1, IL17A, PDX1, CD46, MIF, MMP2, NFKBIA, NOS1, NOS2, SERPINF2,
RELA, SELP, TACR1, TBXAS1, BTG2, BECN1, TLR9

Score below 0.1, mostly text-mined (29):
- CD68 (CD68 molecule)
- CRP (C-reactive protein)
- TGFB1 (transforming growth factor beta 1)
- TNF (tumor necrosis factor)
- ALOX5 (arachidonate 5-lipoxygenase)
- AQP1 (aquaporin 1 (Colton blood group))
- CCN2 (cellular communication network factor 2)
- ACE (angiotensin I converting enzyme)
- GH1 (growth hormone 1)
- GPT (glutamic--pyruvic transaminase)
- HMGB1 (high mobility group box 1)
- HMOX1 (heme oxygenase 1)
- HSF1 (heat shock transcription factor 1)
- HTR2C (5-hydroxytryptamine receptor 2C)
- IL10 (interleukin 10)
- LYZ (lysozyme)
- MRC1 (mannose receptor C-type 1)
- MYD88 (MYD88 innate immune signal transduction adaptor)
- PLG (plasminogen)
- TP53 (tumor protein p53)
- VWF (von Willebrand factor)
- CLDN2 (claudin 2)
- MSC (musculin)
- EIF1 (eukaryotic translation initiation factor 1)
- RACK1 (receptor for activated C kinase 1)
- SIRT1 (sirtuin 1)
- SRR (serine racemase)
- CLEC9A (C-type lectin domain containing 9A)
- MIR21 (microRNA 21)
